regulation of kinase activity
Homo sapiens, miEAA, miRPathDB GO Biological process mature

microRNAs (103):
- hsa-let-7a-5p
- hsa-let-7c-3p
- hsa-let-7c-5p
- hsa-let-7g-3p
- hsa-miR-100-5p
- hsa-miR-101-3p
- hsa-miR-106a-5p
- hsa-miR-1233-5p
- hsa-miR-124-3p
- hsa-miR-125a-5p
- hsa-miR-125b-5p
- hsa-miR-126-3p
- hsa-miR-128-3p
- hsa-miR-130a-3p
- hsa-miR-130b-3p
- hsa-miR-132-3p
- hsa-miR-133b
- hsa-miR-135a-5p
- hsa-miR-138-5p
- hsa-miR-140-5p
- hsa-miR-141-3p
- hsa-miR-144-3p
- hsa-miR-145-5p
- hsa-miR-146a-5p
- hsa-miR-1471
- hsa-miR-148a-3p
- hsa-miR-152-3p
- hsa-miR-155-5p
- hsa-miR-15a-5p
- hsa-miR-15b-5p
- hsa-miR-16-5p
- hsa-miR-17-5p
- hsa-miR-181a-5p
- hsa-miR-181b-5p
- hsa-miR-182-5p
- hsa-miR-185-5p
- hsa-miR-193b-3p
- hsa-miR-195-5p
- hsa-miR-196b-5p
- hsa-miR-198
- hsa-miR-199a-3p
- hsa-miR-199a-5p
- hsa-miR-19a-3p
- hsa-miR-19b-3p
- hsa-miR-200a-3p
- hsa-miR-200b-3p
- hsa-miR-200c-3p
- hsa-miR-203a-3p
- hsa-miR-204-5p
- hsa-miR-205-5p
- hsa-miR-206
- hsa-miR-21-5p
- hsa-miR-214-3p
- hsa-miR-22-3p
- hsa-miR-221-3p
- hsa-miR-224-5p
- hsa-miR-24-3p
- hsa-miR-26b-5p
- hsa-miR-27a-3p
- hsa-miR-29a-3p
- hsa-miR-29b-3p
- hsa-miR-301a-5p
- hsa-miR-302a-5p
- hsa-miR-3150a-3p
- hsa-miR-3175
- hsa-miR-3191-5p
- hsa-miR-3201
- hsa-miR-33a-5p
- hsa-miR-34a-5p
- hsa-miR-34c-5p
- hsa-miR-378a-3p
- hsa-miR-3927-5p
- hsa-miR-422a
- hsa-miR-423-3p
- hsa-miR-424-5p
- hsa-miR-429
- hsa-miR-4464
- hsa-miR-4505
- hsa-miR-451a
- hsa-miR-4667-5p
- hsa-miR-4700-5p
- hsa-miR-4748
- hsa-miR-4791
- hsa-miR-493-3p
- hsa-miR-497-5p
- hsa-miR-503-5p
- hsa-miR-519a-3p
- hsa-miR-519b-3p
- hsa-miR-519c-3p
- hsa-miR-5681a
- hsa-miR-5787
- hsa-miR-582-5p
- hsa-miR-663a
- hsa-miR-668-3p
- hsa-miR-6732-5p
- hsa-miR-6763-5p
- hsa-miR-6838-5p
- hsa-miR-6886-3p
- hsa-miR-708-5p
- hsa-miR-877-5p
- hsa-miR-892b
- hsa-miR-9-5p
- hsa-miR-96-5p
